absent neutrophils
Mus musculus, Mouse Genome Informatics, Mammalian Phenotype annotations of single-gene genotypes

absence of the immature or mature forms of a granular leukocyte that in its mature form has a nucleus with three to five lobes connected by slender threads of chromatin, and cytoplasm containing fine inconspicuous granules and stainable by neutral dyes

Identifier: MP:0011689
Parent terms: is a decreased neutrophil cell number

Genes whose perturbation gives this phenotype (1):
- Gfi1 (growth factor independent 1 transcription repressor): Gfi1<Gen>/Gfi1<+> PMID:22393124
